Organism: Homo sapiens
Source: miEAA, miRPathDB GO Molecular function mature

microRNAs (6):
- hsa-miR-34a-5p
- hsa-miR-140-5p
- hsa-miR-145-5p
- hsa-miR-125a-5p
- hsa-miR-22-3p
- hsa-miR-675-5p

microRNA set: NAD-dependent histone deacetylase activity
